Organism: Gallus gallus
Source: Gene Ontology annotations
Aspect: molecular function
Evidence codes: IBA biological aspect of ancestor; IEA electronic annotation

Genes annotated directly (2):
- MSH6 (mutS homolog 6): contributes to, IBA; IEA | enables, IEA
- MSH2 (mutS homolog 2): contributes to, IBA; IEA | enables, IEA

Genes annotated directly: enables, IEA (15):
- A0A8V0XKC1
- A0A8V0XL70
- DMC1 (DNA meiotic recombinase 1)
- ERCC6 (ERCC excision repair 6, chromatin remodeling factor)
- MLH1 (mutL homolog 1)
- MSH3 (mutS homolog 3)
- PMS1 (PMS1 homolog 1, mismatch repair system component)
- PMS2 (PMS1 homolog 2, mismatch repair system component)
- RAD51 (RAD51 recombinase)
- RAD51B (RAD51 paralog B)
- RAD51C (RAD51 paralog C)
- RAD51D (RAD51 paralog D)
- SGF29 (SAGA complex associated factor 29)
- XRCC2 (X-ray repair cross complementing 2)
- XRCC3 (X-ray repair cross complementing 3)

GO term: ATP-dependent DNA damage sensor activity
A molecule that recognises toxic DNA structures, and initiates a signaling response, driven by ATP hydrolysis.
Identifier: GO:0140664
Synonyms: ATP-dependent DNA damage sensing activity
Parent terms: is a ATP-dependent activity, acting on DNA; is a DNA damage sensor activity
